Set: Sncg+ GABAergic Neuron 3 CL0000617
Species: Homo sapiens
Database: Enrichr library Azimuth Cell Types 2021
Set type: marker genes of a cell type
Resource: https://azimuth.hubmapconsortium.org/

Genes (10):
HGFAC, HTR3A, HDAC9, PTPRM, SYNPR, SNCG, PLSCR5, GRM1, SLITRK6, VWA5B1
